Organism: Mus musculus
Source: miEAA, GO Annotations indirect mature

microRNAs (1):
- mmu-miR-345-3p

microRNA set: phytanic acid metabolic process (GO:1903512)
